# normal nuclear 5'-3' exonucleolytic mRNA catabolic process

Organism: Schizosaccharomyces pombe
Source: PomBase single-locus phenotype annotations

A cellular process phenotype observed in the vegetative growth phase of the life cycle in which an exonucleolytic RNA catabolic process that proceeds in the 5' to 3' direction to degrade mRNA encoded in the nucleus is normal (i.e. indistinguishable from wild type).

Genes whose perturbation gives this phenotype (1):
- dcp1 (mRNA-decapping complex regulatory subunit Dcp1): dcp1-P69S (amino_acid_mutation, Not assayed or wild type, transcript expression level) PMID:15671491; dcp1-L74S (amino_acid_mutation, Not assayed or wild type, transcript expression level) PMID:15671491

Identifier: FYPO:0003932
Synonyms: normal 5'-3' exonucleolytic nuclear-transcribed mRNA catabolic process; normal nuclear 5'-3' exonucleolytic mRNA catabolic process during vegetative growth; normal nuclear-transcribed mRNA catabolic process, exonucleolytic, 5'-3'
Parent terms: is a normal cellular process during vegetative growth; is a cellular metabolism phenotype during vegetative growth
